Organism: Xenopus laevis
Source: Alliance of Genome Resources disease annotations
Evidence codes: IEA electronic annotation

Associated genes (1):
- rrm2b.S (ribonucleotide reductase M2 B (TP53 inducible) S homeolog): implicated via orthology, IEA based on RRM2B (Hsa)

Disease: autosomal dominant progressive external ophthalmoplegia with mitochondrial DNA deletions 5
A chronic progressive external ophthalmoplegia that has material basis in heterozygous mutation in the RRM2B gene on chromosome 8q22.3.
Identifier: DOID:0111518
Synonyms: autosomal dominant progressive external ophthalmoplegia 5; PEOA5
Parent terms: is a autosomal dominant disease; is a chronic progressive external ophthalmoplegia
